Gene set: GOBP_OXIDATIVE_PHOSPHORYLATION
Species: Mus musculus
Database: MSigDB 2026.2.Mm, GO biological process
Description: oxidative phosphorylation
Exact source: GO:0006119

Members (151):
1700066M21Rik, Abcd1, Actn3, Ak4, Antkmt, Apoc3, Atg5lrt, Atp5f1a, Atp5f1b, Atp5f1c, Atp5f1d, Atp5f1e, Atp5if1, Atp5me, Atp5mf, Atp5mg, Atp5pb, Atp5pd, Atp5pf, Atp5po, Atp7a, Atpsckmt, Bcl2l13, Bdnf, Bid,
Ccnb1, Cdk1, Coq7, Coq9, Cox4i1, Cox4i2, Cox5a, Cox5b, Cox6a1, Cox6a2, Cox6b1, Cox6b2, Cox6c, Cox7a1, Cox7a2, Cox7a2l, Cox7b, Cox7b2, Cox7c, Cox8a, Cox8b, Cox8c, Cyc1, Cycs, Cyct,
Dguok, Dld, Dnajc15, Dnajc30, Etfrf1, Fam210b, Fmc1, Fxn, Gm45837, Iscu, Macroh2a1, Mir451a, Mir451b, Mlxipl, Msh2, mt-Atp6, mt-Atp8, mt-Co1, mt-Co2, mt-Co3, mt-Cytb, mt-Nd1, mt-Nd2, mt-Nd3, mt-Nd4,
mt-Nd4l, mt-Nd5, mt-Nd6, Mtch2, Myc, Myog, Ndufa1, Ndufa10, Ndufa11, Ndufa12, Ndufa13, Ndufa2, Ndufa3, Ndufa4l2, Ndufa5, Ndufa6, Ndufa7, Ndufa8, Ndufa9, Ndufab1, Ndufb1, Ndufb10, Ndufb11, Ndufb2, Ndufb3,
Ndufb4, Ndufb5, Ndufb6, Ndufb7, Ndufb8, Ndufb9, Ndufc1, Ndufc2, Ndufs1, Ndufs2, Ndufs3, Ndufs4, Ndufs5, Ndufs6, Ndufs7, Ndufs8, Ndufv1, Ndufv2, Ndufv3, Nupr1, Park7, Pink1, Ppif, Rhoa, Sdha,
Sdhaf2, Sdhb, Sdhc, Sdhd, Selenon, Shmt2, Sirt3, Slc25a23, Slc25a33, Slc25a51, Snca, Stoml2, Tefm, Tmem135, Tnf, Uqcc2, Uqcc3, Uqcr10, Uqcr11, Uqcrb, Uqcrc1, Uqcrc2, Uqcrfs1, Uqcrh, Uqcrq,
Vcp
